Organism: Homo sapiens
Source: Harmonizome dataset GeneRIF Biological Term Annotations
Set type: biological term
Association: gene-biological term associations from literature-supported statements describing functions of genes
Measurement: association by literature curation

Genes (103):
GABARAPL1, TDO2, SLC6A4, FBN1, DAXX, RAG2, GBA1, WARS1, HTR2A, APOBEC3G, AKR1B10, APP, CD19, CANT1, EIF3B, SACS, NEDD4, EIF2AK4, EIF2S1, CTSC, WARS2, CD4, HSPB1, RNASEH1, NOS3,
AHR, COL9A2, HINT1, GABRA1, FGFR2, APOA1, FEV, PNLIP, CFP, IL6, FGD1, SLC40A1, IL21, ADRB3, MPG, LGALS1, IDO2, ADIPOQ, TSFM, CUL3, TERF1, IDO1, FCGRT, WNT7A, PEX19,
ACTA1, TPH1, WFIKKN1, BHMT, HLA-G, TOP1, PIN1, VWF, INSL3, ABCB1, ATL1, THBS1, ALB, PEX3, BMPR2, F5, RNASE3, SLC6A14, HBA1, MTMR2, DMD, TIMM23, OS9, XRCC1, NBR1,
GCK, COL9A3, SLC22A2, NUDT1, COMT, TGFBI, FKBP1A, HTR1A, CRYBB2, HTR3A, GLTP, KEAP1, NFE2L2, TH, GAL, IFNG, VDR, SFTPB, FOXD4, ANK2, AKR1B1, MPL, SLC1A1, EIF3J, TPH2,
IL21R, MYH7, NOTCH3

Gene list: tryptophan
